Organism: Xenopus laevis
Source: Alliance of Genome Resources disease annotations
Evidence codes: IEA electronic annotation

Associated genes (96):
- map2k4.L (mitogen-activated protein kinase kinase 4 L homeolog): marker via orthology, IEA based on MAP2K4 (Hsa)
- socs1.S (suppressor of cytokine signaling 1 S homeolog): marker via orthology, IEA based on SOCS1 (Hsa)
- socs2.S (suppressor of cytokine signaling 2 S homeolog): marker via orthology, IEA based on SOCS2 (Hsa)
- clu.L (clusterin L homeolog): marker via orthology, IEA based on CLU (Hsa)
- wif1.L (WNT inhibitory factor 1 L homeolog): marker via orthology, IEA based on WIF1 (Hsa)
- ccl5.S (chemokine (C-C motif) ligand 5 S homeolog): marker via orthology, IEA based on CCL5 (Hsa)
- fgd1.S (FYVE, RhoGEF and PH domain containing 1 S homeolog): marker via orthology, IEA based on FGD1 (Hsa)
- mmp13.S (matrix metallopeptidase 13 S homeolog): marker via orthology, IEA based on MMP13 (Hsa)
- ar.L (androgen receptor L homeolog): marker via orthology, IEA based on AR (Hsa)
- brms1.L (BRMS1, transcriptional repressor and anoikis regulator L homeolog): marker via orthology, IEA based on BRMS1 (Hsa)
- cd44.L (CD44 molecule (IN blood group) L homeolog): marker via orthology, IEA based on CD44 (Hsa)
- ncoa4.S (nuclear receptor coactivator 4 S homeolog): marker via orthology, IEA based on NCOA4 (Hsa)
- aurka.S (aurora kinase A S homeolog): marker via orthology, IEA based on AURKA (Hsa)
- socs2.L (suppressor of cytokine signaling 2 L homeolog): marker via orthology, IEA based on SOCS2 (Hsa)
- kiss1.S (kisspeptin S homeolog): marker via orthology, IEA based on KISS1 (Hsa)
- csnk1e.S (casein kinase 1 epsilon S homeolog): implicated via orthology, IEA based on CSNK1E (Hsa)
- arpc2.S (actin related protein 2/3 complex subunit 2 S homeolog): marker via orthology, IEA based on ARPC2 (Hsa)
- dlg1.S (discs, large homolog 1 S homeolog): implicated via orthology, IEA based on DLG1 (Hsa)
- inha.L (inhibin subunit alpha L homeolog): marker via orthology, IEA based on INHA (Hsa)
- il18.S (interleukin 18 gene 1 S homeolog): marker via orthology, IEA based on IL18 (Hsa)
- anxa1.3.S (annexin A1 gene 3 S homeolog): marker via orthology, IEA based on ANXA1 (Hsa)
- fhit.L (fragile histidine triad L homeolog): implicated via orthology, IEA based on FHIT (Hsa)
- anxa2.S (annexin A2 S homeolog): marker via orthology, IEA based on ANXA2 (Hsa)
- anxa1.2.S (annexin A1 gene 2 S homeolog): marker via orthology, IEA based on ANXA1 (Hsa)
- socs3.S (suppressor of cytokine signaling 3 S homeolog): marker via orthology, IEA based on SOCS3 (Hsa)
- ubr5.S (ubiquitin protein ligase E3 component n-recognin 5 S homeolog): implicated via orthology, IEA based on UBR5 (Hsa)
- prkci.S (protein kinase C iota S homeolog): marker via orthology, IEA based on PRKCI (Hsa)
- dlg1.L (discs, large homolog 1 L homeolog): implicated via orthology, IEA based on DLG1 (Hsa)
- socs3.L (suppressor of cytokine signaling 3 L homeolog): marker via orthology, IEA based on SOCS3 (Hsa)
- met.S (MET proto-oncogene, receptor tyrosine kinase S homeolog): marker via orthology, IEA based on MET (Hsa)
- akt1.L (AKT serine/threonine kinase 1 L homeolog): implicated via orthology, IEA based on AKT1 (Hsa)
- ebag9.S (estrogen receptor binding site associated, antigen, 9 S homeolog): marker via orthology, IEA based on EBAG9 (Hsa)
- socs3l.S (suppressor of cytokine signaling 3-Like S homeolog): marker via orthology, IEA based on SOCS3 (Hsa)
- fgd1.L (FYVE, RhoGEF and PH domain containing 1 L homeolog): marker via orthology, IEA based on FGD1 (Hsa)
- arpc2.L (actin related protein 2/3 complex subunit 2 L homeolog): marker via orthology, IEA based on ARPC2 (Hsa)
- ezh2.S (enhancer of zeste 2 polycomb repressive complex 2 subunit S homeolog): marker via orthology, IEA based on EZH2 (Hsa)
- hoxb7.L (homeobox B7 L homeolog): marker via orthology, IEA based on HOXB7 (Hsa)
- vegfc.S (vascular endothelial growth factor C S homeolog): marker via orthology, IEA based on VEGFC (Hsa)
- nefl.S (neurofilament light chain S homeolog): implicated via orthology, IEA based on NEFL (Hsa)
- foxc1.S (forkhead box C1 S homeolog): marker via orthology, IEA based on FOXC1 (Hsa)
- xrcc1.L (X-ray repair complementing defective repair in Chinese hamster cells 1 L homeolog): implicated via orthology, IEA based on XRCC1 (Hsa)
- jup.S (junction plakoglobin S homeolog): marker via orthology, IEA based on JUP (Hsa)
- rad50.S (RAD50 homolog, double strand break repair protein S homeolog): marker via orthology, IEA based on RAD50 (Hsa)
- ntrk3.S (neurotrophic receptor tyrosine kinase 3 S homeolog): marker via orthology, IEA based on NTRK3 (Hsa)
- il18.L (interleukin 18 gene 1 L homeolog): marker via orthology, IEA based on IL18 (Hsa)
- adam28.2.L (ADAM metallopeptidase domain 28, gene 2 L homeolog): implicated via orthology, IEA based on ADAM28 (Hsa)
- met.L (MET proto-oncogene, receptor tyrosine kinase L homeolog): marker via orthology, IEA based on MET (Hsa)
- inha.S (inhibin subunit alpha S homeolog): marker via orthology, IEA based on INHA (Hsa)
- fhit.S (fragile histidine triad S homeolog): implicated via orthology, IEA based on FHIT (Hsa)
- adgrb1.S (adhesion G protein-coupled receptor B1 S homeolog): marker via orthology, IEA based on ADGRB1 (Hsa)
- anxa1.S (annexin A1 gene 1 S homeolog): marker via orthology, IEA based on ANXA1 (Hsa)
- cav1.L (caveolin 1 L homeolog): implicated via orthology, IEA based on CAV1 (Hsa)
- ntrk3.L (neurotrophic receptor tyrosine kinase 3 L homeolog): marker via orthology, IEA based on NTRK3 (Hsa)
- csnk1e.L (casein kinase 1 epsilon L homeolog): implicated via orthology, IEA based on CSNK1E (Hsa)
- vegfc.L (vascular endothelial growth factor C L homeolog): marker via orthology, IEA based on VEGFC (Hsa)
- wif1.S (WNT inhibitory factor 1 S homeolog): marker via orthology, IEA based on WIF1 (Hsa)
- hif1a.L (hypoxia inducible factor 1 subunit alpha L homeolog): marker via orthology, IEA based on HIF1A (Hsa)
- ubr5.L (ubiquitin protein ligase E3 component n-recognin 5 L homeolog): implicated via orthology, IEA based on UBR5 (Hsa)
- areg.L (Amphiregulin L homeolog): marker via orthology, IEA based on AREG (Hsa)
- kit.S (KIT proto-oncogene receptor tyrosine kinase S homeolog): marker via orthology, IEA based on KIT (Hsa)
- anxa1.2.L (annexin A1 gene 2 L homeolog): marker via orthology, IEA based on ANXA1 (Hsa)
- anxa1.3.L (annexin A1 gene 3 L homeolog): marker via orthology, IEA based on ANXA1 (Hsa)
- jup.L (junction plakoglobin L homeolog): marker via orthology, IEA based on JUP (Hsa)
- cd44.S (CD44 molecule (IN blood group) S homeolog): marker via orthology, IEA based on CD44 (Hsa)
- runx3.S (RUNX family transcription factor 3 S homeolog): implicated via orthology, IEA based on RUNX3 (Hsa)
- crkl.L (v-crk avian sarcoma virus CT10 oncogene homolog-like L homeolog): marker via orthology, IEA based on CRKL (Hsa)
- xrcc1.S (X-ray repair complementing defective repair in Chinese hamster cells 1 S homeolog): implicated via orthology, IEA based on XRCC1 (Hsa)
- pcna.S (proliferating cell nuclear antigen S homeolog): marker via orthology, IEA based on PCNA (Hsa)
- adam28.2.S (ADAM metallopeptidase domain 28, gene 2 S homeolog): implicated via orthology, IEA based on ADAM28 (Hsa)
- mier3.L (mesoderm induction early response 1, family member 3 L homeolog): marker via orthology, IEA based on MIER3 (Hsa)
- mier3.S (mesoderm induction early response 1, family member 3 S homeolog): marker via orthology, IEA based on MIER3 (Hsa)
- socs3l.L (suppressor of cytokine signaling 3-Like L homeolog): marker via orthology, IEA based on SOCS3 (Hsa)
- hsd17b1.L (hydroxysteroid (17-beta) dehydrogenase 1 L homeolog): marker via orthology, IEA based on HSD17B1 (Hsa)
- aurka.L (aurora kinase A L homeolog): marker via orthology, IEA based on AURKA (Hsa)
- ezh2.L (enhancer of zeste 2 polycomb repressive complex 2 subunit L homeolog): marker via orthology, IEA based on EZH2 (Hsa)
- prkci.L (protein kinase C iota L homeolog): marker via orthology, IEA based on PRKCI (Hsa)
- crkl.S (v-crk avian sarcoma virus CT10 oncogene homolog-like S homeolog): marker via orthology, IEA based on CRKL (Hsa)
- ccl5.L (chemokine (C-C motif) ligand 5 L homeolog): marker via orthology, IEA based on CCL5 (Hsa)
- ebag9.L (estrogen receptor binding site associated, antigen, 9 L homeolog): marker via orthology, IEA based on EBAG9 (Hsa)
- adgrb1.L (adhesion G protein-coupled receptor B1 L homeolog): marker via orthology, IEA based on ADGRB1 (Hsa)
- hoxb7.S (homeobox B7 S homeolog): marker via orthology, IEA based on HOXB7 (Hsa)
- pcna.L (proliferating cell nuclear antigen L homeolog): marker via orthology, IEA based on PCNA (Hsa)
- rad50.L (RAD50 homolog, double strand break repair protein L homeolog): marker via orthology, IEA based on RAD50 (Hsa)
- areg.S (Amphiregulin S homeolog): marker via orthology, IEA based on AREG (Hsa)
- nefl.L (neurofilament light chain L homeolog): implicated via orthology, IEA based on NEFL (Hsa)
- anxa1.L (annexin A1 gene 1 L homeolog): marker via orthology, IEA based on ANXA1 (Hsa)
- ncoa4.L (nuclear receptor coactivator 4 L homeolog): marker via orthology, IEA based on NCOA4 (Hsa)
- kit.L (KIT proto-oncogene receptor tyrosine kinase L homeolog): marker via orthology, IEA based on KIT (Hsa)
- hif1a.S (hypoxia inducible factor 1 subunit alpha S homeolog): marker via orthology, IEA based on HIF1A (Hsa)
- map2k4.S (mitogen-activated protein kinase kinase 4 S homeolog): marker via orthology, IEA based on MAP2K4 (Hsa)
- cav1.S (caveolin 1 S homeolog): implicated via orthology, IEA based on CAV1 (Hsa)
- runx3.L (RUNX family transcription factor 3 L homeolog): implicated via orthology, IEA based on RUNX3 (Hsa)
- socs1.L (suppressor of cytokine signaling 1 L homeolog): marker via orthology, IEA based on SOCS1 (Hsa)
- akt1.S (AKT serine/threonine kinase 1 S homeolog): implicated via orthology, IEA based on AKT1 (Hsa)
- anxa2.L (annexin A2 L homeolog): marker via orthology, IEA based on ANXA2 (Hsa)
- foxc1.L (forkhead box C1 L homeolog): marker via orthology, IEA based on FOXC1 (Hsa)

Disease: invasive ductal carcinoma
A breast ductal carcinoma that is characterized by infiltration into the fibrous or fatty tissue of the breast outside of the duct where it originated.
Identifier: DOID:3008
Synonyms: ductal adenocarcinoma; infiltrating ductal carcinoma of breast; infiltrating duct carcinoma; infiltrating duct carcinoma of breast; infiltrating duct carcinomas; invasive breast ductal carcinoma
Parent terms: is a breast ductal carcinoma
